Gene set: BTO:0004410 (part 2 of 3)
Species: Homo sapiens
Database: Enrichr library Jensen TISSUES
Set type: genes or proteins expressed in a tissue or cell type
Resource: http://tissues.jensenlab.org/

Genes, continued:
GSTA1, GSTA2, GSTA3, GSTA5, GSTCD, GSTK1, GSTM1, GSTM2, GSTM3, GSTM4, GSTM5, GSTO1, GSTO2, GSTP1, GSTT1, GSTZ1, GTF2A1, GTF2A2, GTF2B, GTF2E1, GTF2E2, GTF2F1, GTF2F2, GTF2H1, GTF2H2,
GTF2H2C, GTF2H3, GTF2H4, GTF2I, GTF2IRD2, GTF2IRD2B, GTF3C1, GTF3C2, GTF3C3, GTF3C4, GTF3C5, GTF3C6, GTPBP1, GTPBP10, GTPBP2, GTPBP3, GTPBP4, GTPBP6, GTPBP8, GUF1, GUK1, GULP1, GUSB, GYG1, GYPC,
GYS1, GYS2, GZMA, GZMB, GZMH, GZMK, GZMM, H0Y5S2, H1-0, H1-1, H1-10, H1-2, H1-3, H1-4, H1-5, H1-6, H2AC1, H2AC11, H2AC12, H2AC13, H2AC14, H2AC15, H2AC16, H2AC17, H2AC18,
H2AC19, H2AC20, H2AC21, H2AC25, H2AC4, H2AC6, H2AC7, H2AC8, H2AX, H2AZ1, H2AZ2, H2BC1, H2BC10, H2BC11, H2BC12, H2BC13, H2BC14, H2BC15, H2BC17, H2BC18, H2BC21, H2BC26, H2BC3, H2BC4, H2BC5,
H2BC6, H2BC7, H2BC8, H2BC9, H3-3A, H3-3B, H3-4, H3-5, H3BQZ7, H3C1, H3C10, H3C11, H3C12, H3C13, H3C14, H3C15, H3C2, H3C3, H3C4, H3C6, H4C1, H4C11, H4C12, H4C13, H4C14,
H4C15, H4C16, H4C2, H4C3, H4C4, H4C5, H4C6, H4C8, H4C9, H6PD, HABP2, HABP4, HACD2, HACD3, HACE1, HACL1, HACL2, HADH, HADHA, HADHB, HAGH, HAL, HAND2, HAO2, HAP1,
HARS1, HARS2, HAS1, HAT1, HAUS1, HAUS2, HAUS3, HAUS4, HAUS6, HAUS8, HAVCR2, HAX1, HBA1, HBA2, HBB, HBD, HBE1, HBG1, HBG2, HBP1, HBS1L, HBZ, HCCS, HCFC1, HCFC2,
HCK, HCLS1, HCN4, HCST, HDAC1, HDAC10, HDAC2, HDAC3, HDAC4, HDAC5, HDAC6, HDAC7, HDAC8, HDDC2, HDDC3, HDGF, HDGFL1, HDGFL2, HDGFL3, HDHD2, HDHD3, HDHD5, HDLBP, HEATR1, HEATR3,
HEATR4, HEATR5A, HEATR5B, HEATR6, HEBP1, HEBP2, HECA, HECTD1, HECTD3, HECTD4, HECW1, HEG1, HELB, HELZ, HELZ2, HEMK2, HENMT1, HEPHL1, HERC1, HERC2, HERC3, HERC4, HERC5, HERC6, HERPUD1,
HES7, HEXA, HEXB, HEXD, HEXIM1, HEXIM2, HGFAC, HGH1, HGS, HGSNAT, HHIP, HHLA2, HIBADH, HIBCH, HID1, HIF1A, HIF1AN, HIF3A, HIGD2A, HIKESHI, HINT1, HINT2, HINT3, HIP1, HIP1R,
HIRIP3, HIVEP1, HIVEP2, HIVEP3, HK1, HK2, HK3, HKDC1, HLA-A, HLA-B, HLA-C, HLA-DMB, HLA-DOA, HLA-DOB, HLA-DPA1, HLA-DPB1, HLA-DQA1, HLA-DQA2, HLA-DQB1, HLA-DQB2, HLA-DRA, HLA-DRB1, HLA-DRB5, HLA-E, HLA-F,
HLA-G, HLCS, HLTF, HM13, HMBOX1, HMCES, HMCN1, HMG20A, HMGA1, HMGB1, HMGB2, HMGB3, HMGCL, HMGCLL1, HMGCS1, HMGN1, HMGN2, HMGN3, HMGN4, HMGN5, HMGXB4, HMMR, HMOX1, HMOX2, HNRNPA0,
HNRNPA1, HNRNPA1L2, HNRNPA2B1, HNRNPA3, HNRNPAB, HNRNPC, HNRNPCL1, HNRNPD, HNRNPDL, HNRNPF, HNRNPH1, HNRNPH2, HNRNPH3, HNRNPK, HNRNPL, HNRNPLL, HNRNPM, HNRNPR, HNRNPU, HNRNPUL1, HNRNPUL2, HOGA1, HOOK1, HOOK2, HOOK3,
HOPX, HOXB9, HOXC9, HOXD9, HP1BP3, HPCA, HPCAL1, HPCAL4, HPF1, HPGD, HPGDS, HPRT1, HPS1, HPS3, HPS4, HPS5, HPS6, HPSE, HRAS, HRNR, HS1BP3, HS2ST1, HS3ST2, HS3ST6, HSBP1,
HSCB, HSD17B10, HSD17B11, HSD17B12, HSD17B3, HSD17B4, HSD17B7, HSD17B8, HSDL1, HSDL2, HSF1, HSF2, HSF4, HSH2D, HSP90AA1, HSP90AB1, HSP90B1, HSPA12B, HSPA13, HSPA14, HSPA1A, HSPA1B, HSPA1L, HSPA2, HSPA4,
HSPA4L, HSPA5, HSPA6, HSPA8, HSPA9, HSPB1, HSPBAP1, HSPBP1, HSPD1, HSPE1, HSPG2, HSPH1, HTATIP2, HTATSF1, HTR6, HTRA2, HTRA3, HTRA4, HTT, HUS1, HUWE1, HVCN1, HYCC2, HYDIN, HYOU1,
HYPK, I3L0F6, I3L2F9, IAH1, IARS1, IARS2, IBA57, IBTK, ICA1, ICAM1, ICAM2, ICAM3, ICAM5, ICE2, ICMT, ICOS, IDE, IDH1, IDH2, IDH3A, IDH3B, IDH3G, IDI1, IDI2, IDS,
IDUA, IER3IP1, IFFO1, IFFO2, IFI16, IFI27L2, IFI30, IFI35, IFIH1, IFIT1, IFIT1B, IFIT2, IFIT3, IFIT5, IFITM1, IFITM2, IFITM3, IFNA16, IFNB1, IFNG, IFNGR1, IFRD1, IFRD2, IFT122, IFT25,
IFT27, IFT38, IFT80, IFT81, IGBP1, IGF1R, IGF2BP1, IGF2BP2, IGF2BP3, IGF2R, IGFBP3, IGFN1, IGHMBP2, IGHV3OR16-10, IGSF10, IGSF8, IHO1, IK, IKBIP, IKBKB, IKBKE, IKBKG, IKZF1, IKZF2, IKZF3,
IKZF4, IL12RB1, IL16, IL17RA, IL18R1, IL1R1, IL1RAP, IL23R, IL27RA, IL2RB, IL36R, IL4I1, IL5RA, IL7, IL7R, ILDR1, ILF2, ILF3, ILK, ILKAP, IMMT, IMP3, IMP4, IMPA1, IMPA2,
IMPACT, IMPDH1, IMPDH2, INA, INF2, ING1, ING3, ING4, ING5, INIP, INKA2, INO80, INO80B, INO80C, INO80D, INO80E, INPP1, INPP4A, INPP4B, INPP5B, INPP5D, INPP5F, INPP5K, INPPL1, INSIG2,
INSL3, INTS1, INTS10, INTS11, INTS12, INTS13, INTS14, INTS15, INTS2, INTS3, INTS4, INTS5, INTS6, INTS6L, INTS7, INTS8, INTS9, INTU, IP6K1, IPCEF1, IPO11, IPO13, IPO4, IPO5, IPO7,
IPO8, IPO9, IQCH, IQGAP1, IQGAP2, IQGAP3, IQSEC1, IQSEC2, IRAG2, IRAK1, IRAK4, IREB2, IRF2, IRF2BP1, IRF2BP2, IRF2BPL, IRF3, IRF4, IRF5, IRF7, IRF8, IRF9, IRGQ, IRS2, IRS4,
ISCA1, ISCA2, ISCU, ISG15, ISG20, ISG20L2, ISL2, ISOC1, ISOC2, IST1, ISY1, ISYNA1, ITCH, ITGA1, ITGA2B, ITGA4, ITGA5, ITGA6, ITGA8, ITGAD, ITGAE, ITGAL, ITGAM, ITGAX, ITGB1,
ITGB1BP1, ITGB2, ITGB7, ITIH2, ITIH3, ITK, ITPA, ITPK1, ITPKA, ITPKB, ITPKC, ITPR1, ITPR2, ITPR3, ITPRIP, ITSN1, ITSN2, IVD, IVNS1ABP, IWS1, JADE1, JADE2, JAGN1, JAK1, JAK2,
JAK3, JAKMIP1, JAKMIP3, JAM3, JARID2, JCAD, JMJD1C, JMJD4, JMJD6, JMJD7, JPT1, JPT2, JRKL, JTB, JUN, JUNB, JUND, JUP, KALRN, KANK2, KANK3, KANSL1, KANSL1L, KANSL2, KANSL3,
KARS1, KAT14, KAT2A, KAT5, KAT6A, KAT6B, KAT7, KAT8, KATNA1, KATNB1, KAZN, KBTBD11, KBTBD2, KBTBD4, KBTBD6, KCMF1, KCNAB1, KCNAB2, KCNAB3, KCNC1, KCNC3, KCNG3, KCNH2, KCNH5, KCNIP3,
KCNJ16, KCNK15, KCNQ3, KCNT2, KCNV2, KCTD10, KCTD12, KCTD15, KCTD16, KCTD18, KCTD3, KCTD5, KCTD7, KCTD8, KDELR1, KDELR2, KDM1A, KDM1B, KDM2A, KDM2B, KDM3A, KDM3B, KDM4A, KDM4B, KDM4C,
KDM5A, KDM5B, KDM5C, KDM5D, KDM6A, KDM8, KDR, KDSR, KEAP1, KEL, KGD4, KHDC4, KHDRBS1, KHDRBS2, KHDRBS3, KHK, KHNYN, KHSRP, KIAA0513, KIAA0586, KIAA0930, KIAA1143, KIAA1191, KIAA1217, KIAA1328,
KIAA1671, KIAA1755, KIAA2013, KIDINS220, KIF13A, KIF13B, KIF16B, KIF1A, KIF1B, KIF1C, KIF20B, KIF21A, KIF21B, KIF27, KIF2A, KIF2B, KIF2C, KIF3A, KIF3B, KIF3C, KIF5A, KIF5B, KIF5C, KIF7, KIF9,
KIFAP3, KIFBP, KIFC3, KIN, KIR2DL2, KIR3DL1, KIR3DL2, KIT, KLB, KLC1, KLC2, KLC3, KLC4, KLF1, KLF12, KLF13, KLF16, KLF17, KLF2, KLF3, KLF4, KLF5, KLF6, KLF7, KLF8,
KLF9, KLHDC4, KLHL10, KLHL11, KLHL17, KLHL22, KLHL26, KLHL36, KLHL7, KLHL9, KLKB1, KLRC4, KLRD1, KLRK1, KM-PA-2, KMT2A, KMT2C, KMT2D, KMT2E, KMT5C, KNG1, KNL1, KNOP1, KNTC1, KPLCE,
KPNA1, KPNA2, KPNA3, KPNA4, KPNA5, KPNA6, KPNB1, KPRP, KRABD5, KRAS, KREMEN1, KRI1, KRIT1, KRR1, KRT1, KRT10, KRT12, KRT13, KRT14, KRT15, KRT16, KRT17, KRT18, KRT19, KRT2,
KRT20, KRT222, KRT23, KRT24, KRT25, KRT26, KRT27, KRT28, KRT3, KRT31, KRT32, KRT33A, KRT33B, KRT34, KRT35, KRT36, KRT37, KRT38, KRT39, KRT4, KRT40, KRT5, KRT6A, KRT6B, KRT6C,
KRT7, KRT71, KRT72, KRT73, KRT74, KRT75, KRT76, KRT77, KRT78, KRT79, KRT8, KRT80, KRT81, KRT82, KRT83, KRT84, KRT85, KRT86, KRT9, KRTCAP2, KRTCAP3, KSR1, KTI12, KTN1, KXD1,
KYAT1, KYAT3, KYNU, L2HGDH, L3HYPDH, L3MBTL3, LACTB, LACTB2, LAD1, LAGE3, LAIR1, LAIR2, LAMA1, LAMA4, LAMC2, LAMP1, LAMP2, LAMTOR1, LAMTOR2, LAMTOR3, LAMTOR4, LAMTOR5, LANCL1, LANCL2, LANCL3,
LAP3, LARGE2, LARP1, LARP1B, LARP4, LARP4B, LARP7, LARS1, LARS2, LAS1L, LASP1, LAT, LAT2, LATS1, LAX1, LBH, LBR, LCA5, LCK, LCLAT1, LCMT1, LCOR, LCP1, LCP2, LDAH,
LDB1, LDB2, LDHA, LDHAL6A, LDHAL6B, LDHB, LDHC, LDLRAP1, LEF1, LEFTY1, LEMD2, LEMD3, LENG1, LENG8, LENG9, LEO1, LEPROTL1, LETM1, LETMD1, LGALS1, LGALS3, LGALS3BP, LGALS7, LGALS7B, LGALS8,
LGALS9, LGALS9B, LGALS9C, LGMN, LHPP, LIAS, LIFR, LIG1, LIG3, LIG4, LILRA1, LILRA2, LILRA3, LILRA4, LILRA5, LILRA6, LILRB1, LILRB2, LILRB3, LIMA1, LIMD1, LIMD2, LIME1, LIMK2, LIMS1,
LIMS2, LIN28A, LIN28B, LIN54, LIN7A, LIN7B, LIN7C, LIN9, LINC02089, LINGO3, LIPA, LIPE, LIPJ, LIPT1, LIPT2, LITAF, LIX1L, LLGL1, LLGL2, LLPH, LMAN1, LMAN2, LMAN2L, LMBRD1, LMBRD2,
LMF1, LMF2, LMNA, LMNB1, LMNB2, LMNTD2, LMO4, LMO7, LMOD1, LMOD2, LMOD3, LMTK2, LNPEP, LNPK, LOC100134091, LOC100653515, LOC100996643, LOC101060101, LOC101060440, LOC728741, LOC728763, LONP1, LONP2, LONRF2, LONRF3,
LORICRIN, LPCAT1, LPCAT2, LPCAT3, LPCAT4, LPGAT1, LPIN1, LPIN2, LPP, LPXN, LRATD2, LRBA, LRCH1, LRCH2, LRCH3, LRCH4, LRIF1, LRIG1, LRIT1, LRP1, LRP12, LRP1B, LRP2, LRP2BP, LRP3,
LRPPRC, LRRC14, LRRC14B, LRRC2, LRRC20, LRRC37B, LRRC39, LRRC4, LRRC40, LRRC41, LRRC45, LRRC47, LRRC49, LRRC4B, LRRC4C, LRRC57, LRRC58, LRRC59, LRRC66, LRRC7, LRRC71, LRRC75A, LRRC8A, LRRC8C, LRRC8D,
LRRCC1, LRRD1, LRRFIP1, LRRFIP2, LRRIQ1, LRRK1, LRRK2, LRSAM1, LRWD1, LSG1, LSM1, LSM12, LSM14B, LSM2, LSM3, LSM4, LSM5, LSM6, LSM7, LSP1, LSR, LSS, LST1, LTA4H, LTBP1,
LTBR, LTF, LTK, LTN1, LTV1, LUC7L, LUC7L2, LUC7L3, LUZP1, LUZP2, LVRN, LXN, LY6G5B, LY75-CD302, LY9, LYAR, LYPD3, LYPLA1, LYPLA2, LYPLAL1, LYRM4, LYRM7, LYRM9, LYSMD1, LYSMD2,
LYSMD3, LYSMD4, LYST, LYZ, LZIC, LZTFL1, LZTR1, LZTS1, LZTS2, LZTS3, M6PR, MACF1, MACO1, MACROD1, MACROD2, MACROH2A2, MAD1L1, MAD2L1, MAD2L1BP, MAD2L2, MADD, MAEA, MAEL, MAF, MAF1,
MAFA, MAFF, MAFG, MAFK, MAGEA4, MAGEB3, MAGED1, MAGED2, MAGEF1, MAGI1, MAGI2, MAGOH, MAGOHB, MAGT1, MAIP1, MAK, MAK16, MALRD1, MALSU1, MALT1, MAML1, MAML2, MAN1A1, MAN1A2, MAN1B1,
MAN2A1, MAN2A2, MAN2B1, MAN2B2, MAN2C1, MANBA, MANEA, MANF, MANSC1, MAP1B, MAP1S, MAP2, MAP2K1, MAP2K2, MAP2K3, MAP2K4, MAP2K5, MAP2K6, MAP2K7, MAP3K1, MAP3K15, MAP3K2, MAP3K21, MAP3K3, MAP3K4,
MAP3K5, MAP3K7, MAP3K8, MAP4, MAP4K1, MAP4K2, MAP4K3, MAP4K4, MAP4K5, MAP7, MAP7D1, MAP7D2, MAP7D3, MAP9, MAPDA, MAPK1, MAPK10, MAPK12, MAPK13, MAPK14, MAPK15, MAPK1IP1L, MAPK3, MAPK4, MAPK6,
MAPK7, MAPK8, MAPK8IP1, MAPK8IP3, MAPK9, MAPKAP1, MAPKAPK2, MAPKAPK3, MAPKAPK5, MAPKBP1, MAPRE1, MAPRE2, MAPRE3, MAPT, MARCHF2, MARCHF5, MARCHF7, MARCKS, MARCKSL1, MARF1, MARK1, MARK2, MARK3, MARK4, MARS1,
MAST1, MAST2, MAST3, MAST4, MASTL, MAT1A, MAT2A, MAT2B, MATK, MATR3, MAU2, MAVS, MAX, MAZ, MBD1, MBD2, MBD3, MBD4, MBLAC1, MBLAC2, MBNL1, MBNL2, MBNL3, MBOAT1, MBOAT7,
MBP, MC4R, MCAT, MCC, MCCC1, MCCC2, MCEE, MCEMP1, MCF2, MCFD2, MCM10, MCM2, MCM3, MCM3AP, MCM4, MCM5, MCM6, MCM7, MCM8, MCM9, MCMBP, MCOLN1, MCOLN3, MCPH1, MCRS1,
MCTP1, MCTP2, MCTS1, MCU, MCUR1, MDC1, MDFIC, MDGA1, MDGA2, MDH1, MDH2, MDN1, MDP1, ME1, ME2, ME3, MEAF6, MEAK7, MECP2, MECR, MED1, MED10, MED11, MED12, MED12L,
MED13, MED13L, MED14, MED15, MED16, MED17, MED18, MED19, MED20, MED21, MED22, MED23, MED24, MED25, MED26, MED27, MED28, MED29, MED30, MED31, MED4, MED6, MED7, MED8, MEF2A,
MEF2B, MEF2C, MEF2D, MEFV, MEN1, MEOX1, MEOX2, MEPCE, MEPE, MERTK, MESD, MET, METAP1, METAP2, METTL1, METTL13, METTL14, METTL15, METTL16, METTL17, METTL18, METTL25B, METTL2A, METTL2B, METTL3,
METTL5, METTL9, MEX3D, MFAP1, MFAP3, MFAP3L, MFF, MFN1, MFN2, MFSD1, MFSD6, MFSD8, MGA, MGAT1, MGAT2, MGAT3, MGAT4A, MGME1, MGMT, MGST1, MGST2, MGST3, MIA2, MIA3, MIB1,
MICAL1, MICAL3, MICALL1, MICALL2, MICOS10, MICOS13, MICU1, MICU2, MID1, MIDEAS, MIEF1, MIEN1, MIER1, MIF, MIF4GD, MIGA2, MIIP, MIMS1, MIMS2, MINDY1, MINDY2, MINK1, MIOS, MIPEP, MIPOL1,
MIR9-1HG, MIS12, MIS18A, MISP, MITD1, MITF, MIX23, MKI67, MKLN1, MKNK1, MKRN2, MLC1, MLEC, MLF2, MLH1, MLKL, MLLT1, MLLT10, MLLT3, MLLT6, MLST8, MLXIP, MLYCD, MMAA, MMAB,
MMGT1, MMP15, MMP16, MMP28, MMP3, MMP8, MMRN1, MMS19, MMUT, MNAT1, MNDA, MNS1, MNT, MOB1A, MOB1B, MOB2, MOB3A, MOB3B, MOB3C, MOB4, MOCOS, MOCS2, MOCS3, MOGAT2, MOGS,
MON1A, MON1B, MON2, MORC2, MORC3, MORC4, MORF4L1, MORF4L2, MORN3, MOSPD2, MOV10, MPC1, MPC2, MPDU1, MPEG1, MPG, MPHOSPH10, MPHOSPH6, MPHOSPH8, MPHOSPH9, MPI, MPLKIP, MPO, MPP1, MPP2,
MPP7, MPPE1, MPRIP, MPST, MPV17, MPZL1, MRAS, MRE11, MRFAP1, MRGBP, MRGPRG, MRGPRX4, MRI1, MRM1, MRM2, MRM3, MRNIP, MROH1, MROH2A, MROH2B, MROH7, MROH8, MRPL1, MRPL10, MRPL11,
MRPL13, MRPL14, MRPL15, MRPL16, MRPL17, MRPL18, MRPL19, MRPL2, MRPL20, MRPL21, MRPL22, MRPL23, MRPL24, MRPL27, MRPL28, MRPL3, MRPL32, MRPL33, MRPL34, MRPL35, MRPL37, MRPL38, MRPL39, MRPL4, MRPL40,
MRPL41, MRPL42, MRPL43, MRPL44, MRPL45, MRPL47, MRPL48, MRPL49, MRPL50, MRPL51, MRPL52, MRPL53, MRPL54, MRPL55, MRPL57, MRPL58, MRPL9, MRPS10, MRPS11, MRPS12, MRPS14, MRPS15, MRPS16, MRPS17, MRPS18A,
MRPS18B, MRPS18C, MRPS2, MRPS21, MRPS22, MRPS23, MRPS24, MRPS25, MRPS26, MRPS27, MRPS28, MRPS31, MRPS33, MRPS34, MRPS35, MRPS5, MRPS6, MRPS7, MRPS9, MRRF, MRTFA, MRTFB, MRTO4, MS4A1, MSANTD2,
MSANTD4, MSGN1, MSH2, MSH3, MSH6, MSI1, MSI2, MSL1, MSL2, MSL3, MSMO1, MSN, MSRA, MST1R, MSTO1, MT-ATP6, MT-ATP8, MT-CO1, MT-CO2, MT-CO3, MT-CYB, MT-ND1, MT-ND2, MT-ND3, MT-ND4,
MT-ND5, MT-ND6, MTA1, MTA2, MTA3, MTAP, MTBP, MTCH1, MTCH2, MTCL1, MTCL2, MTDH, MTERF1, MTERF4, MTF2, MTFMT, MTFP1, MTFR1, MTFR1L, MTG1, MTHFD1, MTHFD1L, MTHFD2, MTHFD2L, MTHFR,
MTHFS, MTHFSD, MTIF2, MTIF3, MTM1, MTMR1, MTMR11, MTMR12, MTMR14, MTMR2, MTMR3, MTMR4, MTMR6, MTMR9, MTNAP1, MTO1, MTOR, MTPAP, MTPN, MTR, MTRES1, MTREX, MTRF1L, MTRFR, MTRR,
MTSS1, MTSS2, MTUS1, MTX1, MTX2, MTX3, MUCL1, MUL1, MUM1, MUS81, MVB12A, MVB12B, MVD, MVK, MVP, MX1, MX2, MXRA5, MXRA7, MYADM, MYB, MYBBP1A, MYBL1, MYBPC1, MYBPC3,
MYCBP, MYCBP2, MYCBPAP, MYD88, MYDGF, MYEF2, MYF5, MYF6, MYG1, MYH1, MYH10, MYH11, MYH13, MYH14, MYH2, MYH3, MYH6, MYH7, MYH7B, MYH8, MYH9, MYL1, MYL10, MYL12A, MYL12B,
MYL2, MYL4, MYL5, MYL6, MYL6B, MYL9, MYLK2, MYLK3, MYLK4, MYNN, MYO10, MYO15A, MYO18A, MYO18B, MYO19, MYO1A, MYO1C, MYO1D, MYO1E, MYO1F, MYO1G, MYO5A, MYO5B, MYO5C, MYO6,
MYO7A, MYO7B, MYO9A, MYO9B, MYOCD, MYOD1, MYOF, MYOG, MYOM1, MYOM2, MYOM3, MYRF, MYSM1, MZB1, MZF1, MZT2A, MZT2B, N4BP1, N4BP2, N4BP2L1, N4BP2L2, N4BP3, NAA10, NAA11, NAA15,
NAA16, NAA20, NAA25, NAA30, NAA35, NAA38, NAA50, NAAA, NAB2, NACA, NACC1, NACC2, NADK, NADSYN1, NAE1, NAGA, NAGK, NAGLU, NAGPA, NALCN, NALF2, NAMPT, NAMPTP1, NANS, NAP1L1,
NAP1L4, NAPA, NAPB, NAPG, NAPRT, NAPSA, NARF, NARS1, NARS2, NASP, NAT1, NAT10, NAV1, NAXD, NAXE, NBAS, NBEA, NBEAL1, NBEAL2, NBN, NCALD, NCAM1, NCAPD2, NCAPD3, NCAPG,
NCAPH, NCBP1, NCBP2, NCBP2L, NCBP3, NCCRP1, NCDN, NCEH1, NCF1, NCF2, NCF4, NCK1, NCK2, NCKAP1, NCKAP1L, NCKAP5L, NCKIPSD, NCLN, NCOA1, NCOA2, NCOA3, NCOA5, NCOA6, NCOA7, NCOR1,
NCOR2, NCSTN, NDC1, NDC80, NDE1, NDEL1, NDNF, NDOR1, NDRG1, NDRG2, NDRG3, NDRG4, NDUFA1, NDUFA10, NDUFA11, NDUFA12, NDUFA13, NDUFA2, NDUFA3, NDUFA5, NDUFA6, NDUFA7, NDUFA8, NDUFA9, NDUFAB1,
NDUFAF1, NDUFAF2, NDUFAF3, NDUFAF4, NDUFAF5, NDUFAF7, NDUFB1, NDUFB10, NDUFB11, NDUFB3, NDUFB4, NDUFB5, NDUFB6, NDUFB7, NDUFB8, NDUFB9, NDUFC1, NDUFC2, NDUFS1, NDUFS2, NDUFS3, NDUFS4, NDUFS5, NDUFS6, NDUFS7,
NDUFS8, NDUFV1, NDUFV2, NDUFV3, NEB, NEBL, NECAP1, NECAP2, NECTIN3, NEDD1, NEDD4, NEDD4L, NEDD8, NEDD9, NEFH, NEFM, NEIL1, NEIL2, NEK1, NEK3, NEK4, NEK6, NEK7, NEK9, NELFA,
NELFB, NELFCD, NELFE, NELL2, NEMF, NEMP1, NEMP2, NENF, NES, NETO1, NETO2, NEU1, NEU3, NEURL4, NEXN, NF2, NFAT5, NFATC1, NFATC2, NFATC2IP, NFATC3, NFATC4, NFE2L1, NFIA, NFIB,
NFIC, NFIX, NFKB1, NFKB2, NFKBIA, NFKBIB, NFKBID, NFKBIE, NFKBIL1, NFRKB, NFS1, NFU1, NFX1, NFXL1, NFYA, NFYB, NFYC, NGDN, NGLY1, NHEJ1, NHERF1, NHERF4, NHLH1, NHLH2, NHLRC2,
NHLRC3, NHP2, NHS, NHSL2, NIBAN1, NIBAN2, NIBAN3, NIF3L1, NIFK, NIN, NIP7, NIPA1, NIPBL, NIPSNAP1, NIPSNAP2, NIPSNAP3A, NIPSNAP3B, NISCH, NIT1, NIT2, NKAP, NKAPD1, NKAPL, NKD2, NKIRAS2,
NKRF, NKTR, NLE1, NLK, NLN, NLRC5, NLRP1, NLRP11, NLRP13, NLRP2, NLRP7, NLRP8, NLRX1, NMD3, NME1, NME1-NME2, NME3, NME6, NME7, NME8, NMI, NMNAT1, NMNAT3, NMRAL1, NMRK1,
NMT1, NMT2, NNT, NOA1, NOAZFP, NOB1, NOC2L, NOC3L, NOC4L, NOD1, NOL10, NOL11, NOL12, NOL6, NOL7, NOL8, NOL9, NOLC1, NOM1, NOMO1, NOMO2, NOMO3, NONO, NOP10, NOP14,
NOP16, NOP2, NOP53, NOP56, NOP58, NOP9, NOS1AP, NOS2, NOSIP, NOSTRIN, NOTCH3, NOTCH4, NOVA2, NPAS2, NPAS3, NPAT, NPC1, NPC1L1, NPC2, NPEPL1, NPEPPS, NPHP4, NPHS2, NPIPB15, NPIPB3,
NPLOC4, NPM1, NPM2, NPM3, NPR2, NPRL2, NPRL3, NPTN, NQO2, NR2C1, NR2C2, NR2C2AP, NR3C1, NR3C2, NR6A1, NRAS, NRBF2, NRBP1, NRCAM, NRDC, NRDE2, NRF1, NRGN, NRIP1, NRM,
NSA2, NSD3, NSDHL, NSF, NSFL1C, NSL1, NSMAF, NSMCE1, NSMCE2, NSMCE3, NSMCE4A, NSRP1, NSUN2, NSUN4, NSUN5, NSUN6, NT5C, NT5C2, NT5C3A, NT5DC1, NT5DC3, NT5E, NTAN1, NTHL1, NTMT1,
NTPCR, NTRK3, NTSR1, NUB1, NUBP1, NUBP2, NUBPL, NUCB1, NUCB2, NUCKS1, NUCLEOLIN, NUDC, NUDCD1, NUDCD2, NUDCD3, NUDT1, NUDT10, NUDT11, NUDT15, NUDT16, NUDT16L1, NUDT18, NUDT19, NUDT2, NUDT21,
NUDT4, NUDT5, NUDT9, NUF2, NUFIP2, NUMA1, NUMB, NUMBL, NUP107, NUP133, NUP153, NUP155, NUP160, NUP188, NUP205, NUP210, NUP214, NUP35, NUP37, NUP42, NUP43, NUP50, NUP54, NUP58, NUP62,
NUP85, NUP88, NUP93, NUP98, NUTF2, NUTM2A, NUTM2B, NUTM2D, NUTM2E, NUTM2F, NUTM2G, NVL, NXF1, NXT1, NXT2, NYNRIN, OARD1, OAS2, OAS3, OASL, OAT, OBI1, OBSCN, OBSL1, OCIAD1,
OCIAD2, ODAD3, ODF2, ODF2L, ODR4, OFD1, OGA, OGDH, OGDHL, OGFOD1, OGFR, OGFRL1, OGG1, OGN, OGT, OLA1, OMA1, OMD, OPA1, OPA3, OPTN, OR13C8, OR1B1, OR1L8, OR1M1,
OR2AE1, OR3A1, OR51F1, OR52B6, OR52E4, OR5AK2, OR5T1, OR6K3, ORAI1, ORC1, ORC2, ORC3, ORC4, ORC5, ORMDL1, ORMDL2, ORMDL3, OS9, OSBP, OSBP2, OSBPL10, OSBPL11, OSBPL1A, OSBPL2, OSBPL3,
OSBPL5, OSBPL7, OSBPL8, OSBPL9, OSGEP, OSGEPL1, OSGIN2, OSR2, OSTC, OSTF1, OTOF, OTOG, OTUB1, OTUD4, OTUD5, OTUD6B, OTUD7B, OTULIN, OTULINL, OXA1L, OXCT1, OXCT2, OXLD1, OXNAD1, OXR1,
OXSM, OXSR1, P2RX4, P2RX7, P2RY11, P2RY13, P2RY8, P3H1, P3H3, P4HA1, P4HB, PA2G4, PAAF1, PABIR1, PABPC1, PABPC1L, PABPC1L2A, PABPC1L2B, PABPC3, PABPC4, PABPC5, PABPN1, PABPN1L, PACC1, PACRG,
PACS1, PACS2, PACSIN1, PACSIN2, PADI2, PADI3, PADI4, PAEP, PAF1, PAFAH1B1, PAFAH1B2, PAFAH1B3, PAFAH2, PAG1, PAGR1, PAICS, PAIP1, PAIP2, PAK1, PAK1IP1, PAK2, PAK3, PAK4, PAK6, PALLD,
PALM2AKAP2, PALS2, PAM16, PAN2, PAN3, PANK1, PANK2, PANK4, PANX1, PAPLN, PAPOLA, PAPOLB, PAPOLG, PAPSS1, PAPSS2, PARD6B, PARD6G, PARG, PARK7, PARL, PARN, PARP1, PARP10, PARP12, PARP16,
PARP2, PARP4, PARP6, PARP9, PARPBP, PARS2, PARVB, PARVG, PASD1, PASK, PATJ, PATL1, PATZ1, PAX5, PAX6, PAXBP1, PAXIP1, PAXX, PBDC1, PBLD, PBRM1, PBX1, PBX2, PBX4, PBXIP1,
PC, PCBD1, PCBD2, PCBP1, PCBP2, PCBP3, PCBP4, PCCA, PCCB, PCDH18, PCDHAC2, PCDHB1, PCDHGC4, PCF11, PCGF2, PCGF5, PCGF6, PCID2, PCIF1, PCK1, PCK2, PCLO, PCM1, PCMT1, PCMTD1,
PCNA, PCNP, PCNT, PCNX1, PCNX4, PCOLCE2, PCSK1, PCSK2, PCTP, PCYOX1, PCYOX1L, PCYT1A, PCYT1B, PCYT2, PDAP1, PDCD10, PDCD11, PDCD2, PDCD2L, PDCD4, PDCD5, PDCD6, PDCD6IP, PDCD7, PDCL,
PDCL3, PDE12, PDE3A, PDE3B, PDE4B, PDE4D, PDE4DIP, PDE6D, PDE7A, PDE8B, PDGFRA, PDGFRB, PDHA1, PDHA2, PDHB, PDHX, PDIA2, PDIA3, PDIA4, PDIA5, PDIA6, PDIK1L, PDK1, PDK2, PDK3,
PDK4, PDLIM1, PDLIM2, PDLIM5, PDLIM7, PDP1, PDPK1, PDPR, PDRG1, PDS5A, PDS5B, PDSS2, PDXDC1, PDXK, PDXP, PDZD11, PDZD8, PEA15, PEBP1, PECR, PEDS1, PEF1, PELO, PELP1, PEPD,
PER2, PER3, PES1, PET100, PEX1, PEX10, PEX11B, PEX14, PEX16, PEX19, PEX26, PEX3, PEX5, PEX6, PF4, PF4V1, PFAS, PFDN1, PFDN2, PFDN4, PFDN5, PFDN6, PFKFB1, PFKFB2, PFKFB3,
PFKFB4, PFKL, PFKM, PFKP, PFN1, PFN2, PFN3, PGAM1, PGAM2, PGAM4, PGAP1, PGBD3, PGD, PGGHG, PGGT1B, PGK1, PGK2, PGLS, PGLYRP4, PGM1, PGM2, PGM2L1, PGM5, PGP, PGRMC1,
PGS1, PHACTR2, PHACTR4, PHAF1, PHAX, PHB1, PHB2, PHC1, PHC2, PHC3, PHF1, PHF10, PHF11, PHF12, PHF14, PHF19, PHF2, PHF20, PHF20L1, PHF21A, PHF23, PHF3, PHF5A, PHF6, PHF8,
PHGDH, PHIP, PHKA1, PHKA2, PHKB, PHKG1, PHKG2, PHLDB2, PHLDB3, PHLPP1, PHLPP2, PHPT1, PHRF1, PHTF1, PHYHD1, PHYKPL, PI4K2B, PI4KA, PI4KB, PIAS1, PIAS2, PIAS4, PIBF1, PICALM, PIEZO1,
PIGG, PIGK, PIGN, PIGO, PIGS, PIGT, PIGU, PIH1D1, PIK3AP1, PIK3C2A, PIK3C2B, PIK3C2G, PIK3C3, PIK3CA, PIK3CB, PIK3CD, PIK3CG, PIK3R1, PIK3R2, PIK3R3, PIK3R4, PIK3R5, PIKFYVE, PILRA, PIM2,
PIN1, PIN4, PIP, PIP4K2A, PIP4K2B, PIP4K2C, PIP4P1, PIP4P2, PIP5K1A, PIP5K1B, PIP5K1C, PISD, PITHD1, PITPNA, PITPNB, PITPNC1, PITPNM1, PITPNM2, PITPNM3, PITRM1, PIWIL1, PJA2, PKD1, PKHD1, PKIB,
PKLR, PKM, PKN1, PKN2, PKN3, PKNOX1, PKNOX2, PKP1, PKP4, PLA1A, PLA2R1, PLAA, PLAC8, PLBD1, PLBD2, PLCB2, PLCB3, PLCD1, PLCE1, PLCG1, PLCG2, PLCH1, PLCL1, PLCL2, PLCXD2,
PLD2, PLD3, PLD5, PLD6, PLEC, PLEK, PLEKHA1, PLEKHA2, PLEKHA5, PLEKHD1, PLEKHF1, PLEKHF2, PLEKHG2, PLEKHG3, PLEKHG4, PLEKHG6, PLEKHH2, PLEKHH3, PLEKHM2, PLEKHO1, PLEKHO2, PLGRKT, PLIN3, PLIN4, PLOD1,
PLOD3, PLP2, PLPBP, PLPP6, PLRG1, PLS1, PLS3, PLSCR1, PLSCR3, PLXNA1, PLXNA2, PLXNA3, PLXNB2, PLXNC1, PM20D2, PMF1, PMFBP1, PML, PMM1, PMM2, PMPCA, PMPCB, PMS1, PMS2, PMVK,
PNCK, PNISR, PNKD, PNKP, PNN, PNO1, PNP, PNPLA1, PNPLA2, PNPLA6, PNPLA8, PNPO, PNPT1, POC1B, POC5, POF1B, POFUT1, POFUT2, POGK, POGLUT1, POGLUT2, POGLUT3, POGZ, POLA1, POLA2,
POLB, POLD1, POLD2, POLD3, POLD4, POLDIP3, POLE3, POLG, POLI, POLK, POLL, POLM, POLR1A, POLR1B, POLR1C, POLR1D, POLR1E, POLR1F, POLR1G, POLR2A, POLR2B, POLR2C, POLR2D, POLR2E, POLR2F,
POLR2G, POLR2H, POLR2I, POLR2J, POLR2J3, POLR2K, POLR2L, POLR3A, POLR3B, POLR3C, POLR3D, POLR3E, POLR3F, POLR3GL, POLR3H, POLRMT, POM121, POM121C, POMGNT1, POMZP3, POP1, POP4, POP5, POP7, POR,
POSTN, POT1, POTEB, POTEC, POTEF, POTEG, POTEH, POTEI, POTEJ, POTEM, POU2F1, POU2F2, POU2F3, PPA1, PPA2, PPAN-P2RY11, PPARA, PPARD, PPAT, PPBP, PPCDC, PPCS, PPDPF, PPFIA1, PPFIA2,
PPFIA4, PPFIBP1, PPFIBP2, PPHLN1, PPIA, PPIAL4C, PPIAL4G, PPIB, PPIC, PPID, PPIE, PPIF, PPIG, PPIH, PPIL1, PPIL2, PPIL3, PPIL4, PPIL6, PPIP5K1, PPIP5K2, PPL, PPM1A, PPM1B, PPM1D,
PPM1F, PPM1G, PPM1K, PPM1L, PPM1M, PPME1, PPOX, PPP1CA, PPP1CB, PPP1CC, PPP1R10, PPP1R11, PPP1R12A, PPP1R12B, PPP1R12C, PPP1R13B, PPP1R14A, PPP1R14B, PPP1R15B, PPP1R16B, PPP1R18, PPP1R2, PPP1R21, PPP1R36, PPP1R3D,
PPP1R7, PPP1R8, PPP1R9A, PPP2CA, PPP2CB, PPP2R1A, PPP2R1B, PPP2R2A, PPP2R2B, PPP2R2C, PPP2R2D, PPP2R3C, PPP2R5A, PPP2R5B, PPP2R5C, PPP2R5D, PPP2R5E, PPP3CA, PPP3CB, PPP3CC, PPP3R1, PPP3R2, PPP4C, PPP4R1, PPP4R1L,
PPP4R2, PPP4R3A, PPP4R3B, PPP5C, PPP5D1P, PPP6C, PPP6R1, PPP6R2, PPP6R3, PPT1, PPTC7, PPWD1, PQBP1, PRAF2, PRAG1, PRAM1, PRCC, PRCP, PRDM1, PRDM10, PRDM11, PRDM2, PRDX1, PRDX2, PRDX3,
PRDX4, PRDX5, PRDX6, PREB, PREP, PREPL, PREX1, PRF1, PRICKLE2, PRIM1, PRIMPOL, PRKAA1, PRKAA2, PRKAB1, PRKAB2, PRKACA, PRKACB, PRKACG, PRKAG1, PRKAG2, PRKAG3, PRKAR1A, PRKAR1B, PRKAR2A, PRKAR2B,
PRKCA, PRKCB, PRKCD, PRKCE, PRKCG, PRKCH, PRKCI, PRKCQ, PRKCSH, PRKCZ, PRKD1, PRKD2, PRKD3, PRKG2, PRKRA, PRKRIP1, PRKX, PRLH, PRMT1, PRMT2, PRMT3, PRMT5, PRMT8, PRMT9, PRNP,
PROM2, PRORP, PROSER1, PROSER3, PRP4K, PRPF18, PRPF19, PRPF3, PRPF31, PRPF38A, PRPF38B, PRPF39, PRPF4, PRPF40A, PRPF40B, PRPF6, PRPF8, PRPH, PRPS1, PRPS1L1, PRPS2, PRPSAP1, PRPSAP2, PRR11, PRR12,
PRR14, PRR14L, PRR5, PRR5-ARHGAP8, PRRC1, PRRC2A, PRRC2B, PRRC2C, PRSS1, PRSS3, PRSS50, PRTFDC1, PRTN3, PRUNE1, PRUNE2, PRX, PRXL2B, PSAP, PSAT1, PSD, PSD4, PSEN1, PSEN2, PSIP1, PSMA1,
PSMA2, PSMA3, PSMA4, PSMA5, PSMA6, PSMA7, PSMA8, PSMB1, PSMB10, PSMB2, PSMB3, PSMB4, PSMB5, PSMB6, PSMB7, PSMB8, PSMB9, PSMC1, PSMC2, PSMC3, PSMC4, PSMC5, PSMC6, PSMD1, PSMD10,
PSMD11, PSMD12, PSMD13, PSMD14, PSMD2, PSMD3, PSMD4, PSMD5, PSMD6, PSMD7, PSMD8, PSMD9, PSME1, PSME2, PSME3, PSME3IP1, PSME4, PSMF1, PSMG1, PSMG2, PSMG3, PSMG4, PSPC1, PSPH, PSTPIP1,
PSTPIP2, PTAR1, PTBP1, PTBP2, PTBP3, PTCD1, PTCD3, PTDSS1, PTDSS2, PTEN, PTER, PTGDR2, PTGER4, PTGES2, PTGES3, PTGES3L-AARSD1, PTGR1, PTGR2, PTGR3, PTGS1, PTK2, PTK2B, PTK6, PTMA, PTMS,
PTP4A1, PTP4A2, PTPA, PTPMT1, PTPN1, PTPN11, PTPN12, PTPN14, PTPN2, PTPN21, PTPN22, PTPN23, PTPN4, PTPN6, PTPN7, PTPN9, PTPRA, PTPRB, PTPRC, PTPRCAP, PTPRE, PTPRF, PTPRJ, PTPRK, PTPRS,
PTRH1, PTRH2, PTRHD1, PUDP, PUF60, PUM1, PUM2, PUM3, PURA, PURB, PURG, PUS1, PUS10, PUS7, PUS7L, PUSL1, PVALB, PVR, PWP1, PWP2, PWWP2A, PWWP3B, PXDN, PXK, PXN
